Organism: Homo sapiens
Source: Probes & Drugs

Targets (19):
- ALDH1A1 (aldehyde dehydrogenase 1 family member A1): biochemical pActivity 4.9
- RORC (RAR related orphan receptor C): biochemical pActivity 4.45
- PLIN5 (perilipin 5): biochemical pActivity 5.51
- NPSR1 (neuropeptide S receptor 1): biochemical pActivity 5.2
- FFP: biochemical pActivity 4.65
- NTSR1 (neurotensin receptor 1): biochemical pActivity 5.08
- PLIN1 (perilipin 1): biochemical pActivity 5.64
- PKM (pyruvate kinase M1/2): biochemical pActivity 4.6
- FTL (ferritin light chain): biochemical pActivity 4.4
- MAPK1 (mitogen-activated protein kinase 1): biochemical pActivity 4.4
- PTPN11 (protein tyrosine phosphatase non-receptor type 11): biochemical pActivity 5.35
- KDM4E (lysine demethylase 4E): biochemical pActivity 4.4
- MAPT (microtubule associated protein tau): biochemical pActivity 5.0
- LMNA (lamin A/C): biochemical pActivity 4.45
- KMT2A (lysine methyltransferase 2A): biochemical pActivity 4.6
- ABHD5 (abhydrolase domain containing 5, lysophosphatidic acid acyltransferase): biochemical pActivity 5.64
- MEN1 (menin 1): biochemical pActivity 4.6
- GLA (galactosidase alpha): biochemical pActivity 4.9
- TGR: biochemical pActivity 4.65

Compound: PD226705
